# Secondary Polycythemia

Organism: Homo sapiens
Source: Harmonizome dataset DisGeNET Gene-Disease Associations
Set type: disease
Association: gene-disease associations curated from genetic association studies
Measurement: genetic association by data aggregation from genome-wide association and other genetic association studies

Genes (23):
ZNRD2 TMED7 PSMD9 TICAM2 IFI27 DCTN6 NFE2 EPO JAK2 EPOR NFKB1 RUNX1 VHL EPAS1 CD40 TMED7-TICAM2 F5 ARHGEF7 CD177 ASCC1 HPRT1 CD34 ACO1

Link: https://www.disgenet.org/browser/0/1/0/C1318533
